Organism: Homo sapiens
Source: ChEA3 tissue library, breast
Content: genes co-expressed with the factor in samples of this tissue

Co-expressed genes (300):
CETN3, PRMT9, MOB4, RAD51, ZC3H15, OBI1, NUFIP1, TFAM, NUP93, PRPS1, SNRPG, TRMT10C, SNRPF, MND1, PSMC1, CCDC25, KGD4, PRPF40A, YEATS4, TARS1, RMI1, DYNC1LI1, MRPL33, TBCA, ABT1,
EIF2S2, EEF1E1, RAD51AP1, RPF2, CACYBP, CENPQ, DSN1, CEBPZ, ATP5MG, TCP1, NOAZFP, C1D, SNRPB2, MTCH2, CCT4, PSMD14, TAF1B, LRRC75A, SERBP1, CWC27, GLMN, BCCIP, HDAC2, TEX30, BMS1,
RPL27A, DEK, HNRNPK, TIMM8A, RPS27A, EEF1AKMT2, ENY2, SRP72, GTF2A1, TNPO1, CISD1, PCLAF, MZT1, DNAJC8, EXOSC3, TSN, CBX3, TYW3, NCAPG, TOP2A, MTF2, PSMC6, SF3A3, UCHL5, STAM,
NGDN, ABCB7, GPN1, DEPDC1, TRMT1L, C4orf46, RPP40, RRM1, MKRN2, RPF1, GATC, KIF15, ANAPC10, SET, SPDL1, CCT5, NANP, PAQR3, CKAP2, VTA1, MAD2L1, ATG4C, NUP54, HBS1L, OR8B7P,
RAD18, SMNDC1, DHFR, ATP5MC3, EEF1AKMT1, TIPRL, SMC3, TTK, DDX50, CKAP2L, POMP, MRPL50, UTP15, YTHDF2, RPL36A, RP11-36C20.1, DLGAP5, MTREX, STOML2, SNRPD3, MRPS31, ARMC1, NACA4P, BTF3L4, ANP32E,
DBF4, GPATCH11, MED31, CUL2, LTV1, CIP2A, HMGB1, SNRPD1, SS18L2, SAE1, TOE1, ADNP2, BUB1, CYRIB, OARD1, RPUSD2, MED4, C1orf52, CNOT7, NUSAP1, BAG2, C1orf56, PAK1IP1, ATG5, DDX46,
ERCC6L, RUMY4, MNAT1, SASS6, CDC7, C2orf69, ARL13B, HNRNPR, TIPIN, MTIF2, XRN2, EXOSC9, GMCL1, DNAJC25, PWP1, RPAP3, BRIX1, GMNN, GTPBP4, NFXL1, METTL14, PPP4R2, DKC1, UQCC5, RWDD4,
DDX20, XPA, CDK1, POLD3, BARD1, VRK1, CCDC59, CENPU, TTC4, PPP1R8, ARL5A, CEP55, BORA, TP53RK, RPS7P11, ARHGAP11A, C5orf22, POT1, NFU1, FUNDC1, BLM, ASNSD1, WDHD1, AGPS, NUDCD1,
SMC2, CUL5, SKA3, MMACHC, PLK4, GCC1, RLIG1, CENPI, NOL7, PTDSS1, CENPW, SNRNP48, HCCS, FANCB, NUF2, ABCE1, SSB, POLE2, SMIM15, HMGN1P20, NAA35, COCH, STMN1, WDR76, LRRC40,
CLSPN, CRIPT, NOC3L, NUDT5, HNRNPC, PSMG1, RTRAF, GTF2E2, NKIRAS1, KATNA1, MCUB, MRPL35, OLFM3, ING2, TUBA1C, ARL4A, HSPA14, MAP3K7, ATP5MJ, MIS18A, GTF2F2, CENPS, SMAP1, RPA3, ANP32B,
LSM6, HPF1, TMA7, KLHL23, PHTF2, PPP2R5E, PBK, WDR43, SNW1, TTC32, CWC22, WRN, KIF11, UQCRB, PRPF18, ACTR8, PTCD3, MORF4L1, AASDHPPT, MRPS14, RPL12P42, CAPN12, SYNCRIP, TMEM38B, TRMT11,
CDCA2, IL18BP, RPS23, BUB1B, LSMEM2, CCNB1, MRPL1, RP11-163E9.1, NUP88, ACYP1, CHAC2, CCNA2, CSNK1G3, MELK, MASTL, SLC25A32, DTL, SRP14, PPAT, NEDD1, DARS1, EIF3J, ZMYM1, CTDSPL2, SMIM13

Transcription factor: HSF2 (heat shock transcription factor 2)
